Organism: Homo sapiens
Source: Enrichr library BioPlex 2017
Set type: proteins that physically interact with the named protein or belong to its complex
Resource: http://bioplex.hms.harvard.edu/

Genes (20):
- AASDHPPT (aminoadipate-semialdehyde dehydrogenase-phosphopantetheinyl transferase)
- ATXN7L3 (ataxin 7 like 3)
- C3AR1 (complement C3a receptor 1)
- CD1B (CD1b molecule)
- CD274 (CD274 molecule)
- CD70 (CD70 molecule)
- CREB3L1 (cAMP responsive element binding protein 3 like 1)
- ENPP6 (ectonucleotide pyrophosphatase/phosphodiesterase 6)
- FASN (fatty acid synthase)
- LDLRAD4 (low density lipoprotein receptor class A domain containing 4)
- LRRN2 (leucine rich repeat neuronal 2)
- LYPD3 (LY6/PLAUR domain containing 3)
- MINDY2 (MINDY lysine 48 deubiquitinase 2)
- NT5E (5'-nucleotidase ecto)
- PACC1 (proton activated chloride channel 1)
- RIC3 (RIC3 acetylcholine receptor chaperone)
- RNF19B (ring finger protein 19B)
- TMED2 (transmembrane p24 trafficking protein 2)
- UNC5CL (unc-5 family C-terminal like)
- ZBED1 (zinc finger BED-type containing 1)

Set: USP22
